microRNA set: ATPase-coupled transmembrane transporter activity (GO:0042626)
Species: Mus musculus
Database: miEAA, GO Annotations indirect mature

microRNAs (64):
- mmu-miR-466k
- mmu-miR-30a-5p
- mmu-miR-223-3p
- mmu-let-7b-5p
- mmu-miR-425-5p
- mmu-miR-669h-3p
- mmu-miR-340-5p
- mmu-miR-466e-5p
- mmu-miR-362-3p
- mmu-miR-34b-5p
- mmu-miR-5120
- mmu-miR-669j
- mmu-miR-466p-5p
- mmu-miR-466f-3p
- mmu-miR-24-3p
- mmu-miR-26a-5p
- mmu-miR-1954
- mmu-miR-758-3p
- mmu-miR-669k-3p
- mmu-miR-144-3p
- mmu-miR-669f-3p
- mmu-miR-883a-3p
- mmu-miR-1971
- mmu-miR-297c-5p
- mmu-miR-9-5p
- mmu-miR-345-3p
- mmu-miR-363-5p
- mmu-miR-194-5p
- mmu-miR-297b-5p
- mmu-miR-136-5p
- mmu-miR-290a-5p
- mmu-miR-883b-3p
- mmu-miR-33-5p
- mmu-miR-190a-5p
- mmu-miR-706
- mmu-miR-466d-5p
- mmu-miR-876-5p
- mmu-miR-26b-5p
- mmu-miR-466i-5p
- mmu-miR-329-3p
- mmu-miR-1892
- mmu-miR-19b-3p
- mmu-miR-301b-3p
- mmu-miR-669i
- mmu-miR-1198-5p
- mmu-miR-709
- mmu-miR-448-3p
- mmu-miR-297a-5p
- mmu-miR-3110-5p
- mmu-miR-292a-5p
- mmu-miR-33-3p
- mmu-miR-466a-5p
- mmu-miR-466l-5p
- mmu-miR-17-5p
- mmu-miR-1187
- mmu-miR-467f
- mmu-miR-1981-5p
- mmu-miR-298-5p
- mmu-miR-5125
- mmu-miR-511-3p
- mmu-miR-541-5p
- mmu-miR-466i-3p
- mmu-miR-339-5p
- mmu-miR-509-5p
